cytolytic granule
Rattus norvegicus, Gene Ontology annotations

A specialized secretory lysosome that is present in cells with cytolytic capability such as cytotoxic T lymphocytes and natural killer cells. Cytolytic granules mediate the storage and regulated excretion of lytic molecules for killing of target cells.

Identifier: GO:0044194
Parent terms: is a lysosome
Child terms with annotated genes: cytolytic granule membrane (5)
Aspect: cellular component
Evidence codes: EXP inferred from experiment; IBA biological aspect of ancestor; IEA electronic annotation; ISO sequence orthology; ISS sequence or structural similarity

Genes annotated directly (6):
- Calr4 (calreticulin 4): located in, IEA
- Mpo (myeloperoxidase): located in, IEA
- Nkg7 (natural killer cell granule protein 7): located in, IEA; ISO
- Prf1 (perforin 1): located in, EXP PMID:2809217; ISS; IEA; ISO
- Rnf19b (ring finger protein 19B): is active in, IBA | located in, ISO
- Tial1 (Tia1 cytotoxic granule-associated RNA binding protein-like 1): located in, IEA; ISO

Genes annotated directly: located in, ISS; IEA; ISO (4):
Calr, Gzmb, Serpinb1a, Srgn

Genes annotated directly: located in, ISO (5):
- Gzma (granzyme A)
- Gzmf (granzyme F)
- Lamp1 (lysosome associated membrane protein 1)
- LOC102553861 (granzyme-like protein 1-like)
- Stxbp2 (syntaxin binding protein 2)

Further genes annotated to more specific terms (2):
- Arl8b (ARF like GTPase 8B)
- Kif5b (kinesin family member 5B)
